Organism: Homo sapiens
Source: Harmonizome dataset InterPro Predicted Protein Domain Annotations
Set type: protein domain
Association: protein-protein domain associations by sequence similarity to domain signatures
Measurement: association by computational motif search

Genes (27):
DNAJA1, DNAJA2, DNAJA3, DNAJA4, DNAJB1, DNAJB11, DNAJB12, DNAJB13, DNAJB14, DNAJB2, DNAJB3P, DNAJB4, DNAJB5, DNAJB6, DNAJB7, DNAJB8, DNAJB9, DNAJC1, DNAJC11, DNAJC16, DNAJC18, DNAJC2, DNAJC21, DNAJC5, DNAJC5B,
DNAJC5G, DNAJC9

Gene list: DnaJ domain, conserved site
Link: https://www.ebi.ac.uk/interpro/entry/IPR018253
